Organism: Mus musculus
Source: CellMarker 2.0
Tissue: Intestine
Condition: Colorectal Cancer

Marker genes (1):
- lysozyme: experiment (PMID 32512510)

Cell type: Paneth cell, Intestine, Colorectal Cancer
Cell Ontology: CL:0000510
Papers: Organoid modelling identifies that DACH1 functions as a tumour promoter in colorectal cancer by modulating BMP signalling. EBioMedicine 2020 (PMID 32512510)
